Organism: Homo sapiens
Source: miEAA, NPInter mature

microRNAs (1):
- hsa-miR-106a-3p

microRNA set: RP11-400K9.4
